Gene list: macrophage bone marrow 24h LPS
Species: Mus musculus
Database: Enrichr library Mouse Gene Atlas
Set type: genes expressed above or below average in a tissue or tissue sample
Resource: http://biogps.org/downloads/

Genes (551):
Scnm1, Cnnm2, Gabpb1, Gtpbp2, Atg12, Gna13, Mtmr3, Krtap6-1, Barhl1, Acsl1, Zkscan8, Mmp1b, Mrpl1, Capzb, Rxra, Glrx, Qpctl, Klra15, Bhlhe41, 4930455D15Rik, Vmn1r90, Polr3f, Ddit3, Tnip2, Nkx2-3,
Dpp8, Arnt, Mapk7, Vcan, 4921507H08Rik, Zfp235, Neurl1a, Med15, Ssh1, Ocel1, Nrxn1, 5330430B06Rik, 5430402M21Rik, Hsd17b10, Tektip1, Camsap2, Ifnar1, 5830426C09Rik, Dipk2b, BC028528, 2700046A07Rik, Snx24, Krtap6-3, 9330179C17Rik, Setd5,
H2-M9, Fcer1g, Lst1, Ebi3, 4930524C18Rik, Rnf220, Alpk1, 2510003B16Rik, Krtap4-7, Depdc5, Tatdn3, B230219N05Rik, Ddo, 4933401L05Rik, AU020096, Nus1, Fastkd3, Rnf130, AA672641, Bak1, Mlx, Ift81, Saysd1, Ccl5, Zdhhc12,
C76332, Tbc1d10a, Acbd3, Pirb, Npepps, Gas7, Sdhaf2, Adam15, Vmn1r65, 5330426L24Rik, Slc12a3, 9630028H03Rik, Zfpl1, Rras, 1700021A07Rik, 1700084C06Rik, Pla2g15, Sat1, Ccdc106, 4930448E22Rik, Prdx5, Bet1, Rala, Gatd1, D11Ertd326e,
Stx8, Itgam, Traf6, 4933402E15Rik, C79130, Samtor, Rsrc2, Sf3b5, Ldah, Vps9d1, Atg4c, Nisch, Slc25a30, Zfp747l1, Rab40c, Atg13, Fnip2, Lcorl, Siglece, Ubap1, Id2, Ilrun, Tm2d1, Ms4a7, Stxbp6,
Spout1, Apbb1ip, Slc48a1, C78115, Nhlrc3, P2ry6, Bcl2l2, Tbl3, Tor1a, 6430605C03Rik, Kif2a, Ppp1r42, Trip4, Pid1, Hs3st4, Card19, Rhov, Cwc25, 4930488B22Rik, Gm9900, A930007I19Rik, Zfat, Tram2, Zfp949, Fpr3,
Cybb, Arfgef2, Abi1, Smarcd1, Csmd2os, LOC545261, Nup62, Vti1a, Susd6, Mafb, Smim38, Il18bp, 4921515G04Rik, Klra2, Lemd2, Mau2, Ubox5, Vmn1r172, AU022538, Etv3, Mark4, 1110020C17Rik, Ern1, Gga1, Dyrk1a,
Clec4a3, Rngtt, Syk, Nxnl1, Erf, Clec4d, Lrmda, Casz1, Prdx1, 0710001A04Rik, Disp3, LOC100503307, Afg3l2, B3galnt2, Vps11, Snx29, Adora2b, Ang3, Stam2, Cyb5r4, Ndufa3, Cfp, Fbxl5, Tm2d2, Adra1a,
Itgb2l, Ogg1, AA517864, Faap100, Saa3, Tnfrsf22, 5430440P10Rik, C130070B15Rik, 4933440K10Rik, Cebpb, C030044M21Rik, Thop1, Slc52a2, Slc35b4, Ghdc, Krtap20-21, Plekho1, Ssh3, Asxl2, Spic, Kcnk13, Srgap2, Krt39, 4930503E24Rik, Foxj2,
Pilra, Cux1, Ap5s1, Cln8, Clec4e, Arhgap12, Zfp991, Sdc3, 9430031J08Rik, Phtf2, Hs1bp3, Ankrd66, Golt1b, Ap1s2, Wdr91, C030018P15Rik, Ifngr2, AI413582, Ttc1, Osmr, Wnt6, Efr3b, Mapk14, Nat9, Cd200r1,
Ifnar2, Cpsf4l, Slc31a2, 4931406E20Rik, Kcnj6, Mrpl27, Phf12, Gm6600, Tbc1d5, Fcgr1, 4931429P17Rik, Hapstr1, Prmt9, BC031781, Pstpip1, 1700052I22Rik, Hif1a, Tgfbi, Fgl2, Idua, AU022166, Slc22a4, Gngt2, Zcchc4, Dgcr6,
Ldlrad4, Ly96, Zfp260, Cd320, Plekhn1, Usp16, Ntng2, Hbp1, Ccdc59, Gm11190, Gadd45b, Clec4n, 3110054G05Rik, Rlf, Rap2b, LOC100503265, Bst1, Nfxl1, Wasl, Dclk2, Wfdc17, Tma16, H2-Q8, Tmem230, 4833420L08Rik,
Adam1b, A930010G16Rik, 2810001A02Rik, 3300002I10Rik, Derl1, Zhx1, Creb5, A930011E06Rik, Usp42, Snap29, Psmd2, Raf1, Psmd11, Hmox1, 4833405L11Rik, Gmcl1, Pnkp, Ptk2b, Stx5a, Umad1, Grb2, Traf3, Trim60, Pcnx1, 4930526H09Rik,
Cln5, Naip2, Peds1, Duxf3, Wdr48, Tbc1d10b, Rab43, Vps37a, Atg5, Flvcr1, Ssu72, S1pr2, Adck2, Bcl2l1, D6Ertd527e, U90926, Tmco6, Gab2, Vmn2r88, Commd5, 4632404M16Rik, Slc12a9, Dscaml1, Procr, Sec61b,
Pomk, Tm9sf4, Ints12, Rhog, 4933435C09Rik, 4931403M11Rik, Alg12, Atf6, Grin3b, Samd8, Cpne2, Rrp7a, Zbtb17, Slc11a1, Aoah, Adam1a, Zmiz1, N4bp2l1, Tktl1, Cyth1, Uty, B4galt6, Adamts16, C79206, Ccdc92b,
5330433J24Rik, Slc38a12, Ccdc83, Sphk2, 4930473M17Rik, Map3k2, Sirpa, Apobec1, Ptgir, Tbc1d15, Ankrd37, Utf1, Adap2, Blvrb, 1600014C10Rik, Dym, Ms4a6d, Pdzrn3, Dhx58, A230009B12Rik, Adgre1, 4930486A15Rik, Maea, Slc35f6, Sertad3,
1700082C02Rik, Rnf2, Slc32a1, Neu1, 4933408M05Rik, Napepld, Champ1, Slain1os, Tspo, Pdxk, Trim8, Slc2a9, Ccdc191, Ero1a, Slc35a4, Stat2, Ell, Ly9, Ube2b, Bcl6, Atrnl1, 4930566D17Rik, Sash1, Gng2, Ccbe1,
Sdf2l1, Tbkbp1, Cfap251, Ppt1, Ticam1, 0610038B21Rik, Nup54, Abcc5, Eaf1, Ly6i, Rpain, LOC100504154, 6430500D05Rik, Plekhm1, Sirpb1a, Cxcl16, Ufsp2, Ltn1, Mxd1, Ggta1, Tex9, Pcdh7, Esrrg, Lin37, Pbx2,
Ppp1r15b, Itsn1, Acp2, Arhgap31, 1110046J04Rik, B230114A03Rik, Cer1, Por, Fpr-rs3, Tbck, Adissp, 4931412I15Rik, LOC545086, Vill, Ulbp1, Dok1, Rfx4, Peak1, Gas1, AU022746, Insl6, Msr1, 4933430L12Rik, Hbb-bh1, Ptger2,
1500002I01Rik, Dnhd1, Cd274, Ccdc93, Rnf114, Rhbdd2, Zfp524, B3gnt8, Pltp, 2300004M11Rik, Oit3, Vrk2, Mr1, Vamp4, Bst2, 5730408K05Rik, C78662, Rab5b, LOC100502619, Ptges, Stn1, 4932422M17Rik, Ebf1, Sgip1, Ncf1,
Mecp2, Fkbp15, Siglec1, 4930544N03Rik, Irf2bp2, A230101C19Rik, Or4c3d, 4932441P12Rik, Rdh13, LOC100503664, Wdr59, Sult2a2, STXBP3A, BC030343, Gcc1, Lgals8, A230038B01Rik, Fcgr3, Gipc3, 4930429N05Rik, Ahnak, Zfp143, 4930533B18Rik, Commd6, Zbtb7b,
4833446E11Rik, Zhx3, Ninj1, A930028O11Rik, Tfap2d, 4933424H11Rik, Lama5, Myo3a, Ccr5, Axin1, Slc43a2, Dctn4, Elac1, Atp7a, Prorsd1, Marco, Syn3, 5430430B14Rik, 5830433M15Rik, Vegfa, 2610303G11Rik, Zfp276, Or13e8, Frey1, Pcgf1,
Osbpl3
